# amelogenesis imperfecta

Organism: Danio rerio
Source: Alliance of Genome Resources disease annotations
Evidence codes: IEA electronic annotation

A dental enamel hypoplasia characterized by abnormal enamel formation.

Associated genes (4):
- fam20ca (FAM20C golgi associated secretory pathway kinase a): implicated via orthology, IEA based on FAM20C (Hsa)
- fam20cb (FAM20C golgi associated secretory pathway kinase b): implicated via orthology, IEA based on FAM20C (Hsa)
- slc10a7 (solute carrier family 10 member 7): implicated via orthology, IEA based on RCH1 (Sce)
- sp6 (Sp6 transcription factor): implicated via orthology, IEA based on Sp6 (Rno)

Further genes annotated to more specific terms (35):
- dlx3b (distal-less homeobox 3b)
- fam20a (FAM20A golgi associated secretory pathway pseudokinase)
- glra1 (glycine receptor, alpha 1)
- glra2 (glycine receptor, alpha 2)
- glra3 (glycine receptor, alpha 3)
- glra4b (glycine receptor, alpha 4b)
- glrba (glycine receptor, beta a)
- glrbb (glycine receptor, beta b)
- grin1a (glutamate ionotropic receptor NMDA type subunit 1a)
- grin2aa (glutamate ionotropic receptor NMDA type subunit 2A a)
- grin2ab (glutamate ionotropic receptor NMDA type subunit 2A b)
- grin2ba (glutamate ionotropic receptor NMDA type subunit 2B a)
- grin2bb (glutamate ionotropic receptor NMDA type subunit 2B b)
- grin2ca (glutamate receptor, ionotropic, N-methyl D-aspartate 2Ca)
- grin2cb (glutamate ionotropic receptor NMDA type subunit 2C b)
- grin2da (glutamate ionotropic receptor NMDA type subunit 2D a)
- idh3g (isocitrate dehydrogenase (NAD(+)) 3 non-catalytic subunit gamma)
- itgb6 (integrin subunit beta 6)
- lamb3 (laminin subunit beta 3)
- ltbp3 (latent transforming growth factor beta binding protein 3)
- mmp20a (matrix metallopeptidase 20a (enamelysin))
- mmp20b (matrix metallopeptidase 20b (enamelysin))
- pex1 (peroxisomal biogenesis factor 1)
- relt (RELT TNF receptor)
- rogdi (rogdi atypical leucine zipper)
- sack1ha (scaffolding CK1 anchoring protein Ha)
- sack1hb (scaffolding CK1 anchoring protein Hb)
- slc13a2 (solute carrier family 13 member 2)
- slc17a6a (solute carrier family 17 member 6a)
- slc17a6b (solute carrier family 17 member 6b)
- slc17a7a (solute carrier family 17 member 7a)
- slc17a7b (solute carrier family 17 member 7b)
- slc17a8 (solute carrier family 17 member 8)
- slc24a4a (solute carrier family 24 member 4a)
- slc24a4b (solute carrier family 24 member 4b)

Identifier: DOID:2187
Synonyms: congenital enamel hypoplasia
Parent terms: is a monogenic disease; is a dental enamel hypoplasia
Child terms with annotated genes: amelogenesis imperfecta type 1K (1); Heimler syndrome 1 (1); brachyolmia-amelogenesis imperfecta syndrome (1); amelogenesis imperfecta type 4 (1); amelogenesis imperfecta type 1A (1); amelogenesis imperfecta type 1H (1); amelogenesis imperfecta type 1G (1); Kohlschutter-Tonz syndrome (22); amelogenesis imperfecta type 3 (3); Amelogenesis Imperfecta Hypomaturation Type (4)
